Gene list: GOBP_NEGATIVE_REGULATION_OF_PEPTIDE_SECRETION
Species: Homo sapiens
Database: MSigDB 2026.2.Hs, GO biological process
Description: negative regulation of peptide secretion
Exact source: GO:0002792

Members (37):
ABCC8, ADRA2A, ADRA2C, BMP8A, CARTPT, CCN3, CD74, CHGA, CRHBP, DRD2, EPHA5, FAM3D, FFAR4, FOXO1, GNAO1, GNAZ, HADH, INHBB, IRS1, JAGN1, KCNB1, KCNJ11, KLF7, LEP, MIDN,
MTNR1B, NMU, NPFF, NPY2R, PDE8B, PIM3, PRKN, PSMD9, REST, SIRT4, SRRM3, UCP2
